Organism: Homo sapiens
Source: Probes & Drugs

Targets (4):
- AMPC: biochemical pActivity 4.3
- ALOX12 (arachidonate 12-lipoxygenase, 12S type): biochemical pActivity 4.55
- RORC (RAR related orphan receptor C): biochemical pActivity 5.28
- LMNA (lamin A/C): biochemical pActivity 4.8

Compound: WAY-388751
